# adenylate cyclase-activating adrenergic receptor signaling pathway involved in cardiac muscle relaxation (GO:0086030)

Organism: Homo sapiens
Source: miEAA, GO Annotations indirect mature

microRNAs (1):
hsa-miR-107
